Organism: Mus musculus
Source: Enrichr library MGI Mammalian Phenotype 2017
Set type: genes associated with a phenotype

Genes (40):
Alas1, Skic2, Matr3, Sco2, a, Atxn10, Rack1, Bap1, Ino80, Qki, Lin9, Mcm10, Mtch2, Dab2, Setdb1, Pik3c3, Pou2f1, Ugcg, Pole, Usp7, Dapk3, Gpx4, Ppp1r10, Zbtb24, Dpy30,
Eomes, Gpi1, Bub1b, Atad3a, Uba3, Hsp90b1, Sox2, Unc45b, Ptpmt1, Usp16, Tbc1d14, Tada3, Spint2, Slc2a3, Vps13d

Gene list: MP:0011095 embryonic lethality between implantation and placentation, complete penetrance
